Organism: Homo sapiens
Source: Harmonizome dataset Allen Brain Atlas Adult Human Brain Tissue Gene Expression Profiles
Set type: tissue
Association: gene-tissue associations by differential expression of gene across tissues
Measurement: gene expression by microarray

High expression (1639):
PLK4, FREM3, STRN3, PPIAL4A, ITIH1, KLHL31, RAVER1, GPHB5, GDPGP1, TMEM267, PSMC5, SOX13, MASTL, PBDC1, TMEM135, SERF1B, GFM1, CISD2, MAP1LC3B, EPB41L4A-AS2, RBAK, PPIAP26, LOC729313, OR1L4, AP1G1,
FAM199X, FUT6, PSMD13, ZFP90, GTF2B, FLVCR1, MAP1LC3BP1, ATF6, SGO2, TASOR2, GJB2, HSD17B12, DSTNP3, GART, PRELID3A, ZNF2, HACD3, CHORDC1, PPP2R5A, TKT, MRPL30, ZNF676, GPC6, NAA35, SLC12A1,
SRP72, EIF2AK2, DBH, CENPE, ABRAXAS2, MAOA, LOC342541, FNDC3B, RND3, TTPA, NKIRAS1, LOC400750, FXN, CT45A6, TMEM97, EID1, SPESP1, DMGDH, LOC341378, ADRA2A, MRPL42P5, PCYOX1, PHYH, H3C10, DPY30,
TATDN3, ZNF230, CILP, ZNF766, ZNF229, DCBLD2, PPM1K, MTARC1, CFAP68, TMEM252, ABAT, EEF1E1, ZNF92, SKP1, TCEAL4, ZNF799, PSMD14, HIF1A, SLC31A1, F13A1, SPTLC1, CYB561, BMP3, RAB1A, ZNF284,
HMGA2, SPIC, NLN, CYGB, GXYLT1, SSB, CMAHP, GCGR, PGK2, CRYZ, CHMP5, SLC16A3, CHRNA3, BLOC1S6, ATAD3C, UBE2NL, NKAPL, PPP1R3B, TMOD4, CINP, RPAP3, SOAT1, MT2A, ZNF610, OSTCP2,
TMA7, TOR1AIP2, FGF13, NOS1, ZNF253, UBE4A, LPIN1, ALK, ZNF699, PANK3, SP2, ZNF443, PRLHR, CTSLP6, GTPBP10, OR4F21, LOC401777, SLC35E4, CLYBL, BNIP1, MMUT, ARL8B, MBOAT2, DTD2, SLC25A16,
RAB6C, EIF1AY, CEPT1, ZNF880, BMPR2, SNX12, ZNF174, MISO1, SULT1C2, GPAM, ATP7A, CHAC2, SUGT1, TSPYL4, PEX12, TMEM260, ATP6V1D, LOC126170, PFDN4, BAG2, HMCN2, TMEM45A, SLC6A15, SEMA6D, ZNF257,
PSMA4, POLR2A, MTRES1, NAP1L3, H6PD, MTERF3, BCL2, KIF21A, TIGD7, SLC30A6, LOC732272, INPP5F, HASPIN, TXNDC15, MAK16, CMAS, ARL1, ARSF, ACOX1, RIT1, MASP1, SERAC1, LY6S-AS1, GUCY1B1, GTPBP8,
PDCD10, RTL9, P4HA1, VGF, GTPBP4, ZNF252P, MRPS10, PYROXD1, DYNLRB1, WDR75, PTGES3, IMPDH2, XPOT, LOC131055, ZBTB26, RAB10, SUOX, SPCS1, CXCL11, TMEM167A, LOC441666, BEND4, TMEM14C, BAALC, TOR1A,
SLC25A30, MT1M, ATL1, DR1, MRPL19, EIF3M, LYPLAL1, MSL3B, GUF1, ACBD3, SLC39A11, CHD6, C4orf36, CDC27, NT5E, VAX2, CAPZA1, DDA1, CDC50A, NOPCHAP1, GLRA2, TUBB8, SACM1L, IFNAR1, RFK,
MTREX, ZNF208, PEX3, ANXA2P3, ZNF765, STMN2, CYP2U1, ME1, LYRM2, IPO8, SHLD2, FBXO30, DNAJC5, MT1E, GPN1, UBE2V2, ASS1, DHFR, UBQLNL, RAB30, SC5D, TMEM126B, FAM162A, PTCD2, ANKRD31,
HSP90AA1, GSTM2P1, HNRNPKP3, RABL3, DNTTIP2, LLPH, SUPT16H, WBP1L, INSIG1, FAM133A, COX15, NAA25, AGL, HCRTR1, NUDT21, GLI4, USP5, ZNF114, CENPH, SLC49A4, AVL9, HLTF, FTO, RNF20, ERO1A,
ZNF280A, ACBD7, ZNF425, GSTM1, NPBWR1, OAT, ACSBG1, THAP5, NAA30, GAPDH, SNX16, VPS35, PHF6, ZCCHC17, QNG1, PEBP4, TMEM213, LOC729839, SMURF1, RPS6KA2, DDC, NDUFAF2, GJB6, GABRG2, PMP2,
LIN28B, PGAM4, TXNDC9, EEA1, DUSP13B, LOC728024, ZNF66, HSPE1P7, CCNA1, SRPK2, CHURC1, STEEP1, KPLCE, THRSP, RRAGC, DENND10, SNX5, RAB3GAP2, ERCC8, PSMA3, RAB14, RNF19B, MCMDC2, EIF3J, PSPH,
DAP3, SPATA4, PDZD11, RAMP3, ZNF571, TFE3, GABRE, NAMPT, MRPS33, TRIM61, LCN1, USP33, PBX4, WRN, RAB9B, ACSL3, KIF2A, TPH2, C5orf22, NDUFA1, RBM34, CETN4P, ENKUR, ANOS1, ATP5F1C,
TCEAL1, KYAT3, SMIM14, ERLIN2, HIBCH, ANAPC1P1, PPCDC, EIF2AK1, KTN1-AS1, CCDC127, GRPEL2, ZC3HAV1, MRPL1, TRMT2B, TMLHE, ASF1A, ARMCX1, NDUFAF6, CROCCP3, KPNB1, TCEAL3, IFI27, MFSD8, ADGRF5P1, DYNC1LI1,
DMBT1, CHODL, AJM1, SCRN1, TM9SF3, DNAJA4, MAPK8, CUL5, CHRNA7, EIF4G2, CERT1, CCDC177, GRIN2D, EGLN3, CHEK2P2, ZNF319, PIGP, NTN1, TMTC3, FIBCD1, PSMD10, NOX5, CLVS1, ZNF217, SAP130,
HSPA4L, CBFA2T2, G3BP2, ABCD3, KIF3A, PHLPP1, PSMA7, NLGN4Y, LNP1, TGFB2, CEBPZ, EPB42, PIK3CA, ASAH1, UEVLD, ADGRL3, JRKL, DSTYK, GP1BA, PGBD2, PHETA2, MFSD1, SLC40A1, SLC18A2, TCEAL7,
CPEB2, H4C9, ACBD5, TMED2, GABRQ, VAMP4, SPARC, SYT11, ZNF138, CHMP7, FAAP24, SNAPC1, KRABD5, LOC100132306, GJA1, STARD4, FZD2, C1QTNF12, AK4, TPPP2, TMEFF1, CACUL1, MAGEB16, CIMAP1C, LDHC,
SMIM11, AMIGO2, HSPA13, ATE1, TAL2, SLC25A36, LSS, GTF2H3, PLCXD3, CDKN3, UCA1, ZNF267, LOC100130691, SNAPC5, TH, FAM91A1, JKAMP, BBS4, WDFY1, TAF4B, COMP, GATC, TXNDC5, GSTM4, STX17-AS1,
TXN, HSD17B7, EXOC5, COPS2, PRDM6, SLC34A3, NCOA2, UBR1, PNPLA8, SLC6A4, KCNC4, AK3, SENP8, IL20RA, LUZP2, TRAF3IP2, FAM86C2P, LDHA, RTL3, FIP1L1, RAX, CDC14A, DCTN5, FOXN3-AS1, ZNF56P,
SKIC3, COX16, SLC25A5-AS1, HESX1, TMED5, RAB2A, LINC02249, GTPBP3, GATA4, PTF1A, RBM43, IL21R, PHYHIPL, C18ORF21, RCAN1, LINC00339, REEP1, ZNF155, EBAG9, HNRNPCL1, TXNRD1, LOC100130811, DHFR2, BMPR1B, CCNG1,
YDJC, CDC42, ZNF558, CADM2, KDSR, DNAJC9, MRO, CNOT11, GPX5, CYP3A4, TADA1, MINAR2, DRD5, XIAP, IFT70B, WBP11, MPO, SWT1, GON7, GABRA3, TMEM192, MRI1, OSTC, LOC100128416, UQCRBP1,
SOD1, PAFAH2, PGM3, MTTP, EHBP1, DIO3OS, SLC17A3, XRCC5, NICOL1, STAM2, GZF1, PCDH18, CALU, CHPT1, MRPS28, NID1, NEDD1, FKBP4, ANKFN1, DBT, TP53RK, FLYWCH2, PPP2R5E, TEKTL1, HNF1B,
FGF23, ANO10, MCCC2, LOC389705, EDNRB, SLC2A12, MRPL35, SBDS, LINC01144, SOCS6, ABCB7, UBA5, TANK, RWDD3, PHF11, DNAAF5, SPIN4, PHKA1, TBCA, NEBL, MIR100HG, GLIPR1L2, NUDCD1, CDC37L1, MAST2,
SUCO, GPALPP1, LEPROT, BRD7P3, ATP5PB, NAA50, TCP10L3, LOC100272217, IL17RD, TIPIN, GLRX3, STK17A, PAFAH1B1, CD38, TRIP11, KPNA4, TMEM35A, DNAJB9, IRAK1, PLD6, PLRG1, DDX52, P2RY1, NOP56P2, HERC3,
GREB1L, LOC439933, ZAR1, SRP14, DPH3P1, CYB5B, ZNFX1, ALG11, EDN1, ALMS1P1, XPNPEP3, TM9SF1, TMEM17, PRKCI, ZNF20, KLHDC4, P4HA2, PARG, LIAT1, DIPK1A, ASAP2, LIAS, TERF2IP, BRAP, ASMT,
DCUN1D1, ADNP2, ARPIN, OCIAD1, ANKRD55, LOC643387, THNSL2, GNS, DBR1, JAK3, NMD3, DRC8, ACSS3, PTPN9, HSPD1, SMAD9, RNF139, CRABP1, WASHC2C, ZC2HC1A, PRXL2A, EIF1B, PWAR5, HSDL2, COL3A1,
DCTN4, BHLHA15, SPATS2L, LRRC8A, CIRBP-AS1, NUDT12, LOC729739, BPGM, ARFGAP2, ZNF420, ZNF117, GPATCH11, MPC2, ZNF100, STARD3NL, CHUK, MT1B, LOC442293, XIRP2, KICS2, AFDN, UTF1, RCC1, HAS3, SLC1A4,
WDR43, SLC10A4, UTY, C19orf44, BLOC1S2, ZNF675, MPHOSPH10, SLC35F6, RSL24D1P11, MIR99AHG, EN1, OR2M4, DDX59, SGCB, GPX3, ZNF962P, MIMS1, DCAF4, ZNF728, LARP7, TIPRL, COX20, RAB3B, ME2, OR52N4,
NAP1L5, ZNF527, ETNK1, RAB22A, DNAJC6, TRNT1, FKBP10, SLC2A10, ACLY, VAMP5, NIT2, ZNF221, HADHB, C6orf62, CD109, FIG4, C1QBP, MPZL1, BEX5, NFE2L2, INTS2, RAB2B, TAC1, CBX1, DENR,
FFAR2, LOC642852, TRIL, ZNF471, SLC66A3, PRMT3, RAB11A, RPL23AP53, MRPL13, KCNN3, FADD, TSC22D2, KISS1R, LYPD2, HMGCR, DCAF13, NOL7, LOC646999, GNAI3, FBH1, HMGCL, HEPH, MGME1, IL17C, CARD11,
ARHGAP11B, AP1S2, GOLGA2P11, CBL, FPGT, ZNF733P, NEK4, TRIM36, ZNF701, LOC389607, SCUBE1, PLOD2, SLC3A1, TTTY3B, BTN2A1, LRRC3, VCP, DCPH1, SLC7A14, SPANXB1, YWHAEP5, INTS5, LOC79160, SPRYD7, TMCO1,
C2orf66, NT5DC2, MATR3, DBX2, GNAS, AMD1, CCDC102A, ZNF69, FLJ30901, SLC39A9, OGFOD1, CDKL2, RMDN1, LOC100129361, SDAD1, SARAF, ITGB8, SNX4, BPNT2, RBMS1, TWSG1, POU3F2, MTA3, OR2AT4, CEACAM16,
C7orf25, GEMIN5, G3BP1, TMEM167B, MN1, KBTBD6, OR4N3P, MCFD2, KCNK17, KIAA0586, ASTE1, GRXCR2, ZNF43, PAWR, MLEC, LTO1, L3MBTL1, HSF1, NKPD1, SLC7A11, TAX1BP1, DEMA1, ACSL4, ZNF626, NIPA2,
BNIP3, H3C7, PSMD12, ZNF790, ADH5, APOOL, GLT8D1, DARS1, RBBP4P1, NPAS3, BCHE, VAT1, PDGFD, GCSH, VCPIP1, PAK1IP1, TCAIM, CEP70, FABP5, BLZF1, PEG3, LMBR1, MAMLD1, TRAM1, ADM2,
RIMOC1, NUB1, CELF6, FSIP1, MAPK6, VAV2, H3C2, PRM1, SLC7A4, RNF32, PIPOX, GLUD2, NCBP1, CT45A1, DCUN1D4, CAMKMT, FAM117B, STAR, SAMD5, HIGD2B, RDH11, CRNKL1, IKZF1, DNAJB11, COX7C,
PDZRN4, LOC389842, C1orf52, GLI3, DMAC2L, JAKMIP2, LRCH4, LAMTOR1, EXOC1, ZMAT3, SV2C, UFM1, TSPAN3, RAB3D, AMFR, ZFP37, UBLCP1, STX12, MTHFD2L, NANP, SPAST, GPX8, TTC1, HSDL1, BTN3A2,
PLOD1, TAS2R13, H2AC17, SEPHS2, KRABD4, ZXDA, RPS6KA6, RSPO4, EGFR, TNFRSF1A, TSLIG2, CKAP4, MT1G, PSME1, NBDY, ZMYND12, CCDC196, GPATCH2L, SQLE, KLHL32, OXTR, HTRA1, SCN7A, TOR1AIP1, CAMLG,
GPR75, DYNLL1, POLR2C, PGRMC1, RPS27L, VWC2L, CAST, PHLDA1, MGST1, SLC9A7, C9orf85, CACYBP, CDS2, MT1X, GTF2E1, AOC1, ACTR2, SENP6, EFCAB11, AIG1, LOC727803, PRPS1L1, LCE1E, HOXB13, HAUS6,
SRPX, EPS8, KAT2B, INSYN2B, CD72, TTPAL, PSG11, MOB1A, GSTM3, HBB, MT1L, MAP1B, PDCD5, UQCRB, MTM1, LOC100289060, TIMM8B, ATP1B2, HADH, CAPS2, KRTAP5-9, ZNF568, HMGCS1, ACOT9, FLJ21408,
COPB2, USP14, DMAC1, LOC100133211, SMOX, HSPA5, ARID4A, LOC100288788, PCNP, ADK, DACH2, TMTC1, SLIRP, FAM201A, ZNF658, CD99P1, ATG2B, FLJ37201, NKX2-8, ZNF853, PRKAR2A, PALS1, ZNF19, CEP350, SLC14A1,
ATP2C1, PDCD4, TMEM60, EIF5B, LARS1, SGPP1, THNSL1, NOC3L, C10orf53, SALL3, ARL6IP1, FKBP15, TCP11L1, NUDT15, FARSB, LINC00839, SLC5A3, WASHC3, PIK3C2B, TXLNA, DMXL2, ORAI1, FXR1, NALF1, KCNIP4,
SERPINA6, CHP2, ABCA17P, GRPEL1, ZNF606, FER, QPRT, CTRB1, ZNF737, MAGEB1, CASK, MINPP1, SOD2, ZBED1, DPH5, MID2, ODAPH, SLC2A9, C12orf60, PHF10, SLC67A1-AS, ITGA4, CDKN2AIP, BCO2, SRD5A1,
CEP41, PCDH10, DNAJC3, HUS1, GPC3, LINC00310, ZMPSTE24, KCTD7, B3GNT2, ZZZ3, ZNF107, CXorf38, ZFP69B, CA3, ADGRA3, LGR5, SLX4IP, LOC402644, CDC16, CYP4F11, BHMT2, CFDP1, AGPAT5, IRX4, ZNF260,
ABCE1, TMEM108, NUTF2, MFSD6, CTAGE1, CNIH1, MGAT4C, EIF3A, MSANTD3, MYO7A, MTHFSD, HBS1L, ZNF283, KIFBP, TEX26, F3, FCRL5, APLP2, KLHL7, DNAJC8, SLC9B2, GDAP1, ABCA4, ETNPPL, SCOC,
TMEM263, ZCRB1, HSPA9, HAS1, SMG8, RBBP8, FABP5P3, CCDC185, IFT88, LRP5, SLC67A2, ZNF99, PURA, LINC00652, LOC730101, FLJ43681, TPO, ARL17B, TTLL5, LOC100287852, CD163, DPP9, MOV10L1, NEK7, SETSIP,
ZNF431, GUSBP1, SSR3, ARHGAP24, PPP2R5D, SLC25A46, SH3BGRL2, MOSPD1, OR4C12, APBA3, GORASP2, ST13, BLTP3A, RBM12B, MYO9A, CCDC150, PGAM1P5, FGF21, TREX1, ZNF37A, ZBTB11-AS1, STYXL1, KCTD20, LHFPL7, CD48,
ZNF565, EPDR1, CYB5R1, TAB2, FAM114A2, ZNF85, TMEM255A, HLA-F-AS1, ERCC6L2-AS1, MEIS2, H3-4, CRPPA, NRAS, NFE2, TRIM23, SLC41A2, CCNB2, RAB8B, EXOC6B, ZNF467, FST, ZNF479, HEMK2, ATP6V1G1, CEACAM4,
NUP93, TRAM1L1, LOC389199, MYOM1, ASTL, PRY2, EDN3, MSH2, HOMEZ, MAGEB2, NANOS1, TMEM14EP, UBE2A, SERPINE2, CD79A, PPIP5K2, RFTN2, CMTR2, SERPINI2, DNAJC10, LOC389831, OR2L3, ST13P2, SASH1, PFN4,
CCDC121, LOC100128164, CFAP119, TIMCCP1, H3C4, PARN, SAMTOR, CYP20A1, HSPA4, SMG1P2, ZEB1, CHI3L1, USP8, GYG1, ZNF430, SOWAHC, RAD17, CPXM2, TSFM, ERLEC1, HIPK3, SEC24C, TMEM87B, EIF2AK3, SETP10,
KLKB1, OSBPL8, RASL12, GLUD1, FOXL2, TMSB4Y, FAM124B, LANCL3, SLC44A2, MTAP, ATXN3L, MTOR, BBOX1, HEY1, TIMM10B, STK3, ODF2L, DAAM1, BUB3, SPINK8, PGGT1B, LEPR, AAGAB, TRIM58, ANTXR2,
KRTAP19-8, SPATA24, HOOK3, HPSE2, SMC4, ABITRAM, DSTN, HMBOX1, WBP11P1, PTGFR, HCG9, DNAL1, FAM167A-AS1, DIPK1C, SMC2, CIB2, SMARCA1, STXBP4, DIAPH3, GSPT2, SUPT3H, STX7, SLC51B, ZNF181, ATG12,
BCKDHB, SLC71A1, CDK7, GCAT, PAPOLA, KCNG3, SYPL2, SLC22A4, MAEA, PDLIM5, LACTB, ERMAP, RAD51B, RECQL, TBC1D19, ELAVL2, SRP19, AASDHPPT, CASP7, IGSF1, PINX1, UBXN8, ERICH5, RHO, EDDM3A,
BLOC1S5, VMA21, TAF1A, PGBD4, PTDSS1, TNPO1, GCH1, RASA1, GEN1, TAF1B, KDELR2, ANXA2, YWHAG, CWC15, GPR12, GREM1, BIRC2, FGFR1, SORD, TMEM229A, SNX2, SNRPCP2, GATA3, ZBTB39, GPRASP2,
FNBP1L, RAB31, CDNF, SGCE, DNAJC13, WDR1, MIR9-1HG, KCNE2, RAB21, ENY2, SUSD1, RRAS2, PAICS, MOSPD2, PDIA3, ZKSCAN2, MYORG, C10orf88, ZBED8L, TXNL1, MRPL42, RALGPS2, KIAA1958, ZNF18, IL7,
SCGB1A1, C8orf88, PANK1, ARHGAP36, AQP4, FKBPL, SPG11, PNRC2, NIPSNAP2, SCARNA17, XIRP1, LINC01120, GGN, TNC, SEPTIN6, KLHL25, RANBP6, CENPBD1P, SLC39A6, CETP, PLEKHF2, REXO2, BROX, SNCG, KCNE5,
ZNF726, CPB1, RAC3, APOBEC3F, SRP9, GHR, GK3, PTS, MAPRE2, C1S, NUP50, GRAMD1C, LOC645166, NOTCH2, WDR49, L3MBTL4, XRCC4, LDLR, DHX34, FAIM, PDGFRA, LRRC40, RTN3, VMAC, FAM43B,
EIF4EBP2, WNT3, PRKD3, TACR2, TMEM14B, LOC100287728, STAU2, BEX1, SDC2, TRARG1, GOLPH3, DUS4L, SLC36A4, TOX2, MMAA, CMPK2, NPEPPS, LGALS8, IGFL2, PCSK5, CYP17A1, SEC24B, SDHAF4, SNAP29, ECRG4,
VMP1, CBLL1, CYP4V2, CHCHD2, FBXO38, PDIA3P1, GPRASP3, OSTM1, EVC, SLC19A3, RAB39B, METAP1D, ESD, HMGB3P27, C8orf48, RHBDD2, UBQLN1, USP38, PRODH2, PDE7B, PCBD1, HBE1, AVP, NLE1, NEIL2,
POU4F1, GOPC, SEPHS1P4, DLAT, ZNF678, MUSK, DUSP18, DPY19L4, ZNF492, LRFN5, GAS2L3, ANXA2P1, ANO5, FAM177A1, PDCD1, GKN1, BZW1, LOC100131360, NAALAD2, ABHD3, FUT8-AS1, DARS2, MRPS17, LOC391722, MTRR,
PPT1, PHF8, DNASE1, TCP1P3, SLC6A11, NCOA7, TREML1, ACADM, CFAP126, OR13C5, SEMG1, ZFHX4-AS1, SYNJ1, SCN9A, RNF19A, IKBIP, TMED7, ST3GAL6, UGT2A1, MAGT1, OTUD4, JAM2, PIK3C2A, ACTR10, DYNLRB2,
STRAP, LIX1, AFF2, ASAP1, TUBB2B, POLR3D, GPD2, PHF5A, ZNF813, UBA6, SLC2A3, CBX3, TRIT1, POGLUT1, SET, CENPC, PAIP1, TTC39A, FBXO36, RIOK3, HS3ST5, TBXT, SLC25A21, RTL1, FYTTD1,
SEC61A2, RALA, AHCYL1, TIMM8A, CYP21A2, COA5, H2AC20, ABCA9, TMEM14A, CCND3, ATP6V1B2, SDS, SULT1C4, BCAS2, FAM161A, UHMK1, ANKRD17, MRPS6, PEX11G, FAM120C, TMED8, PGAM1, FAF1, IFT70A, ONECUT1,
PGAM1P8, ACAD10, HECTD3, WEE1, RFPL3S, GBP6, APOE, SNX13, PPP2CB, LRRC43, CMYA5, PPP2R1B, SPX, ZNF761, ZNF277, MSANTD4, DYM, PUM1, ZNHIT1, ACE, PGRMC2, MGC72080, GPSM2, CAB39, UCHL5,
LOC81691, CTXN2, UFD1, ARMS2, STT3B, VWA5A, SLITRK2, MUC3A, LARP1, LOC100130093, GLRX2, BHLHE23, TARP, SGSM1

Gene set: midbrain reticular formation, right
